GO term: monoamine:proton antiporter activity
Species: Canis lupus familiaris
Database: Gene Ontology annotations
Description: Enables the transfer of a solute or solutes from one side of a membrane to the other according to the reaction: H+(out) + monoamine(in) = H+(in) + monoamine(out).
Identifier: GO:0015311
Synonyms: monoamine:hydrogen antiporter activity
Parent terms: is a monoamine transmembrane transporter activity; is a proton transmembrane transporter activity; is a antiporter activity
Aspect: molecular function
Evidence codes: IBA biological aspect of ancestor; IEA electronic annotation

Genes annotated directly: enables, IBA; IEA (4):
SLC18A1, SLC18A2, SLC18A3, SLC18B1
